Organism: Dictyostelium discoideum
Source: Gene Ontology annotations
Aspect: molecular function
Evidence codes: IBA biological aspect of ancestor

Genes annotated directly (2):
- med26 (hypothetical protein): enables, IBA
- DDB_G0270118 (hypothetical protein): enables, IBA

GO term: protein phosphatase 1 binding
Binding to a protein phosphatase 1.
Identifier: GO:0008157
Parent terms: is a protein phosphatase binding
